Set: GTT1
Species: Saccharomyces cerevisiae
Database: YeastEnrichr library PPI Hubs BioGRID 2018
Set type: interaction partners of the named gene

Genes (70):
ALG12, ALG7, ALG9, ALO1, ATG15, AYR1, CCR4, CDS1, CYB5, DPP1, EMC6, EPT1, ERG11, ERP1, ERV14, ERV25, ERV29, FLO5, GDA1, GTT1, HOC1, HSP82, HXT1, HXT5, ILM1,
KTR3, KTR6, LAC1, MDH2, MEP1, MIC60, MNN11, NAB2, OPI3, ORM1, PDR12, PEX11, PFA4, PGA3, PHO86, PHS1, PIS1, PMT3, PPN2, PXA2, RBD2, RFT1, SBH1, SCS22, SEC22,
SNA3, SPC1, SPC2, SSB2, SWP1, TCD1, TED1, TLG2, TSC13, VMA16, VPS73, VRG4, VVS1, YCF1, YDR476C, YHR140W, YIF1, YMD8, YPR159C-A, YVH1
